GO term: leukocyte adhesion to vascular endothelial cell
Species: Mus musculus
Database: Gene Ontology annotations
Description: The attachment of a leukocyte to vascular endothelial cell via adhesion molecules.
Identifier: GO:0061756
Parent terms: is a leukocyte cell-cell adhesion
Child terms with annotated genes: lymphocyte adhesion to endothelial cell of high endothelial venule (1); leukocyte tethering or rolling (21); leukocyte adhesion to arterial endothelial cell (1)
Aspect: biological process
Evidence codes: IEA electronic annotation; IMP mutant phenotype; ISO sequence orthology; ISS sequence or structural similarity

Genes annotated directly (7):
- Ccr2 (C-C motif chemokine receptor 2): acts upstream of or within, IMP PMID:9342361
- Gpr35 (G protein-coupled receptor 35): involved in, ISS; IEA; ISO
- Icam1 (intercellular adhesion molecule 1): involved in, IEA; ISO
- Itgam (integrin alpha M): involved in, IMP (happens during response to leukotriene B4) PMID:8986723; ISO
- Itgb2 (integrin beta 2): involved in, ISO
- Itgb2l (integrin beta 2-like): involved in, ISO
- Lrg1 (leucine-rich alpha-2-glycoprotein 1): acts upstream of, ISO

Further genes annotated to more specific terms (22):
- Add2 (adducin 2)
- Chst4 (carbohydrate sulfotransferase 4)
- Cx3cr1 (C-X3-C motif chemokine receptor 1)
- Ext1 (exostosin glycosyltransferase 1)
- Gcnt1 (glucosaminyl (N-acetyl) transferase 1, core 2)
- Golph3 (golgi phosphoprotein 3)
- Itga4 (integrin alpha 4)
- Itgb1 (integrin beta 1 (fibronectin receptor beta))
- Itgb7 (integrin beta 7)
- Jam2 (junction adhesion molecule 2)
- Lep (leptin)
- Madcam1 (mucosal vascular addressin cell adhesion molecule 1)
- Podxl2 (podocalyxin-like 2)
- Rock1 (Rho-associated coiled-coil containing protein kinase 1)
- Sele (selectin, endothelial cell)
- Sell (selectin, lymphocyte)
- Selp (selectin, platelet)
- Selplg (selectin, platelet (p-selectin) ligand)
- Slc39a8 (solute carrier family 39 (metal ion transporter), member 8)
- Spn (sialophorin)
- Tnf (tumor necrosis factor)
- Vcam1 (vascular cell adhesion molecule 1)
